Gene set: genital disc morphogenesis (GO:0007483)
Species: Drosophila melanogaster
Database: FlyEnrichr library GO Biological Process GeneRIF
Set type: genes linked to the term through PubMed papers that mention both

Genes (10):
Pvr, scaf, awd, sns, lz, loco, kirre, dsx, Pvf1, N
